GO term: tyrosyl-DNA phosphodiesterase activity
Species: Rattus norvegicus
Database: Gene Ontology annotations
Description: Catalysis of the hydrolysis of phosphotyrosyl groups formed as covalent intermediates (in DNA backbone breakage) between a DNA topoisomerase and DNA.
Identifier: GO:0070259
Parent terms: is a phosphoric diester hydrolase activity; is a catalytic activity, acting on DNA
Child terms with annotated genes: 3'-tyrosyl-DNA phosphodiesterase activity (1); 5'-tyrosyl-DNA phosphodiesterase activity (1)
Aspect: molecular function
Evidence codes: IEA electronic annotation

Genes annotated directly (1):
- Tdp2 (tyrosyl-DNA phosphodiesterase 2): enables, IEA

Further genes annotated to more specific terms (1):
- Tdp1 (tyrosyl-DNA phosphodiesterase 1)
